Organism: Candida tropicalis MYA-3404
Source: Gene Ontology annotations
Aspect: molecular function
Evidence codes: IEA electronic annotation

Genes annotated directly (1):
- TOK1 (Tok1p): enables, IEA

Further genes annotated to more specific terms (1):
WAL1

GO term: potassium channel activity
Enables the energy-independent facilitated diffusion of a potassium ion through a transmembrane aqueous pore or channel.
Identifier: GO:0005267
Parent terms: is a monoatomic cation channel activity; is a potassium ion transmembrane transporter activity
Child terms with annotated genes: voltage-gated potassium channel activity (1)
